Organism: Mus musculus
Source: Enrichr library Allen Brain Atlas
Set type: genes expressed above or below the brain average in a brain structure
Resource: http://www.brain-map.org/

Up-regulated or higher (301):
Abcb10, Acsf3, Adamts17, Ankrd44, Anxa6, Arid1b, Armcx2, Arsj, Atxn7l2, Auts2, B4galt4, Babam2, Bbs2, Bbx, Bdnf, Brd2, C1ORF198, C1ql2, C2ORF43, Carmil1, Cbfb, Ccar1, Ccdc47, Ccdc85a, Ccnl1,
Cdc23, Cdc42bpa, Cdk4, Chchd3, Chmp3, Chordc1, Clock, Clvs2, Cnnm1, Cnot8, Copz1, Cpsf7, Crlf1, Crtc1, Csf2ra, Cttn, Cyp7b1, Cys1, D5Ertd579e, Dcakd, Dcps, Dgki, Dhdds, Dhx33, Dmrta1,
Dock10, Dot1l, Dpf3, Dsp, Dtwd2, Dtx3, Dusp19, Dusp4, Dvl3, Edem2, Ehd1, Ehmt1, Eif4e3, Emg1, Eml5, Ep400, Epha1, Epha7, Espl1, Ezh1, Fam117b, Fau, Fhip2a, Foxk1, Fyco1,
Fyn, Galnt17, Gatad2b, Gli3, Gmppa, Gng10, Gpd2, Gpr151, Gpr34, Grem1, Gtsf1, H2az2, Hdac1, Hmbox1, Hnrnph1, Hnrnpm, Htatsf1, Htr4, Ifi204, Ints6, Ip6k2, Ippk, Elk1, Kctd3, Kctd4,
Kdm4c, KIAA2026, Kif13a, Klf13, Klhl22, Kmt5a, Kmt5b, Krtdap, Lct, Leng1, Lhfpl2, Lingo2, Lonrf3, Lrfn5, Lrp1b, Lrp6, Lrrtm4, Ly6d, Lyrm4, Lyst, Map3k2, Mapk3, Mas1, Maz, Mbd5,
Mcm6, Mcph1, Med12l, Med13, Med16, Med17, Med19, Mfap3, Mga, Mib2, Mmd2, Mphosph10, Mpi, Mrps15, Msx2, Mtmr12, Myo1h, N4bp1, Nadk, Nfia, Nherf1, Nmt1, Nop58, Npr2, Nprl3,
Nrg2, Nsun7, Ntf3, Nudt13, Numa1, Nup98, Nxt2, Or6n1, Orai2, Pa2g4, Pcdha5, Pcgf5, Pcgf6, Pde4dip, Phip, Pi16, Pip5k1a, Pip5k1b, Plcb2, Plekha2, Plk5, Pnkp, Polg, Popdc2, Ppfia2,
Ppp1r13b, Prdm5, Prop1, Prox1, Ptpn11, Ptpra, Rack1, Ralgapa2, Ranbp6, Rasl10a, Rbbp5, Rbm15, Rbm26, Rcc2, Rccd1, Rcl1, Rere, Rev1, Rfx3, Rnase11, Rnf114, Rnf169, Rnf34, Rpl18a, Rps10,
Rps15a, Rps18, Rps26, Rps6, Rps6ka2, Rsl1d1, Ryr1, Safb2, Sec24d, Sema5a, Sestd1, Sfi1, Sh3gl1, Shisa9, Shkbp1, Shprh, Sin3b, Sipa1l2, Sipa1l3, Slc20a2, Slc25a27, Slc25a42, Slc29a1, Slc38a10, Slc39a11,
Slc4a7, Slc6a15, Slc7a14, Smarca5, Smarcd1, Smoc2, Snrnp40, Snrpa1, Snrpd1, Sntb2, Sorbs1, Spns2, Srrt, Srsf1, Srsf10, Ss18, Ssrp1, St18, St6galnac3, St7, Stag2, Stk11, Stk32b, Stx12, Stx2,
Stx5a, Stx6, Stxbp6, Susd4, Suz12, Syf2, Syt17, Taf15, Tafa2, Tardbp, Tdo2, Thbs3, Thoc2, Tmem108, Tnfrsf25, Tnrc6c, Tollip, Trim2, Trit1, Trpc6, Tsc2, Tsga10, Tssk4, Ttc27, Ttll6,
Txlnb, Ube2d1, Ubp1, Ubxn1, Unc5a, Vps13b, Vps13c, Vps4b, Vwa3b, Wac, Wdfy1, Wdr43, Wipf2, Wipi1, Xpr1, Xrn1, Ypel4, Zbtb17, Zbtb20, Zcchc7, Zeb1, Zfpm2, Zhx2, Zkscan1, ZNF565,
ZNF566

Down-regulated or lower (300):
Aadac, Abcb4, Abcd4, Abhd3, Acadl, Acads, ACSM2A, Acyp1, Adam2, Adamts2, Adm, Adrm1, Afp, Agrp, Ahsg, Aicda, Aldh1l2, Alkbh1, Amz1, Angpt1, Ankrd28, Ankrd29, Ap3s2, Aplf, Arhgap26,
Arhgef12, Art3, Atmin, Atp2b4, Atp5mf, Bag2, Bcl2l10, Bcr, Bloc1s1, Bltp3a, Bmal2, Bmp2k, C12ORF42, C14ORF180, C1ORF146, C1ORF85, Caskin2, Catsperg2, Ccdc54, Ccdc70, Cckbr, Ccl1, Ccl22, Ccn2, Ccn4,
Cd200r1, Cd274, Cdc34, Cdk1, Cdyl2, Cenph, Cep350, Cfap263, Cfap68, Cldn9, Clec1b, Cmtm4, Col5a2, Comtd1, Cox4i2, Cpap, Creb3l3, Crh, Cripto, Crybb1, CST9L, Ctsk, Cxcl16, Cyth4, Dcaf10,
Dcdc2a, Depdc1b, Dlk1, Dlx1, Dnase2a, Dok5, Dph2, Dqx1, Dsc3, Dusp10, Eaf1, Eif2ak1, Elovl1, Emd, Emilin2, Emp3, Enpp2, Eps8l3, Epx, Eral1, Erap1, Erbb2, Ercc8, Esr1, Etaa1,
Ethe1, Etnk2, Etv6, Exosc6, Ezr, F2, FAM205A, Fam234a, Fam76b, Fbln7, Fbn2, Fbxo36, Fgd2, Fgd6, Foxb1, Frrs1, Fscn3, Fuca2, Gabra6, Galnt11, Gem, Gfi1b, Gfus, Ghdc, Gja8,
Gjd2, Glp2r, Gmds, Gna14, Gnat1, Gng11, Gnrh1, Gpr87, Gpx5, Grem2, Grin3b, Gsdma, GZMH, Hao1, Hapln4, Hax1, Hlcs, Hmox1, Hoxa3, Hoxc11, Hsd17b2, Iapp, Igf2bp3, Il17a, Il20rb,
Il7, Impa2, Impg2, Jam2, Kcne2, Kcnip1, Kcnk13, Kcnv2, Krt7, L2hgdh, Lck, Ldoc1, Lias, Lmbr1l, Lmx1b, Lrp2bp, Ly6g5c, Lypd4, M6pr, Mageb5, Map3k11, Mcoln3, Mdc1, Meis2, Mfsd6l,
Mmp11, Mmrn2, Mos, Mpzl2, Mrgpre, Mrps12, MS4A6A, Muc6, Mylpf, Myo1f, Negr1, Nek2, Niban1, Nlrp3, Nr1i3, Nr2f2, Nsun5, Nsun6, Ntsr1, Nuak1, Nxph4, Ocm, Oprd1, OR11L1, Or13a1,
Os9, Osgin1, Otol1, Otp, P4ha2, Paics, Pax8, Pcsk1, Pctp, Pdss2, Pid1, Plbd1, Plk4, Pllp, Plxna3, Procr, Prss12, Ptgr2, Pttg1ip, Rabl2, Rap2c, Rassf7, Rbbp8, Rnd3, Rnf115,
Ropn1l, Rps6ka1, Rubcnl, Runx1, S1pr4, Sack1h, Sanbr, Sbsn, Sdf2, Sla, Septin14, Sfrp1, Sfrp2, Shh, Slc16a4, Slc16a6, Slc2a8, Slc30a9, Slc33a1, Slc35f1, Slc41a3, Slc43a1, Slc45a3, Slc4a2, Slc5a11,
Slc68a1, Smc1b, Snx5, Spg11, Sptlc3, Sync, Taf1d, Tap2, Tas2r146-ps1, Tent5d, Terf1, Thtpa, Tmbim4, Tmc2, Tmem125, Tmem218, Tmem219, Tmem240, Tnfrsf12a, Traf3ip3, Trhr, Trim56, Trim60, Trmt9b, Trpc7,
Trpv1, Tshz2, Ttll12, Txn1, Ube2f, Ucn3, Utrn, Vill, Vip, Vkorc1l1, Blm, Vps72, Wdfy4, Wee2, Xirp1, Xkr8, Yap1, Zcchc4, Zfp42, Zfp654, Zfp750, Zg16, ZNF208, ZNF438, Zswim3

Set: dorsal part of PcP
